# Neurobehavioral Manifestations

Organism: Rattus norvegicus
Source: Rat Genome Database disease ontology annotations
Further genes annotated only to more specific terms: 2141
Evidence codes: IMP mutant phenotype; ISO sequence orthology

Signs and symptoms of higher cortical dysfunction caused by organic conditions. These include certain behavioral alterations and impairments of skills involved in the acquisition, processing, and utilization of knowledge or information.

Genes annotated directly (20):
- Agt (angiotensinogen): ISO from CTD PMID:26954031
- Apoe (apolipoprotein E): ISO from CTD PMID:32057829
- Cck (cholecystokinin): ISO from CTD PMID:27565679
- Chrna7 (cholinergic receptor nicotinic alpha 7 subunit): ISO from CTD PMID:19898479
- Epb41 (erythrocyte membrane protein band 4.1): ISO PMID:9822582
- Fkbp5 (FKBP prolyl isomerase 5): ISO from CTD PMID:25115650
- Fxn (frataxin): ISO from CTD PMID:26954031
- Magi2 (membrane associated guanylate kinase, WW and PDZ domain containing 2): ISO from CTD PMID:25653350
- Mt3 (metallothionein 3): ISO PMID:19799968
- Ngf (nerve growth factor): ISO from CTD PMID:22666365
- Nmnat1 (nicotinamide nucleotide adenylyltransferase 1): ISO from CTD PMID:27822499
- Nos1 (nitric oxide synthase 1): ISO from CTD PMID:25511929
- Npy (neuropeptide Y): ISO from CTD PMID:32956829
- Ntn1 (netrin 1): ISO from CTD PMID:29162556
- Rai1 (retinoic acid induced 1): ISO from CTD PMID:19116176
- Selp (selectin P): ISO from CTD PMID:25451969
- Snca (synuclein alpha): ISO from CTD PMID:32278788
- Tph2 (tryptophan hydroxylase 2): ISO PMID:26747301
- Ube4b (ubiquitination factor E4B): ISO from CTD PMID:27822499
- Zeb2 (zinc finger E-box binding homeobox 2): treatment, IMP PMID:34334113

Identifier: DOID:9002320
Synonyms: cognitive manifestation; Cognitive Manifestations; Cognitive Symptom; Cognitive Symptoms; Neurobehavioral Manifestation; neurobehavioral signs and symptoms
Parent terms: is a Neurologic Manifestations
Child terms with annotated genes: intellectual disability (1807); communication disorder (496); Confusion (38); Consciousness Disorders (85); Perceptual Disorders (110); Anhedonia (3); Memory Disorders (287); Psychomotor Disorders (103); Lethargy (29); Catatonia (2)
